# Rifapentine

Organism: Homo sapiens
Source: Harmonizome dataset HMDB Metabolites of Enzymes
Set type: metabolite
Association: protein-metabolite associations by manual literature curation
Measurement: association by literature curation

Genes (7):
CYP2D6, CYP3A5, CYP3A43, CYP3A4, CYP3A7, CYP2C9, CYP2C8

Link: http://www.hmdb.ca/metabolites/HMDB15332
